Organism: Homo sapiens
Source: Rat Genome Database disease ontology annotations
Evidence codes: IAGP association of genotype and phenotype; ISS sequence or structural similarity

Genes annotated directly (1):
- SPTBN2 (spectrin beta, non-erythrocytic 2): IAGP from ClinVar; IAGP from OMIM; IAGP from ClinVar PMID:16429157; 10 more

Disease: spinocerebellar ataxia 5
An autosomal dominant cerebellar ataxia that is characterized by the early-onset of cerebellar signs and eye movement abnormalities with a very slow disease progression, and has material basis in mutation in the SPTBN2 gene.
Identifier: DOID:0050882
Synonyms: SCA5; spinocerebellar ataxia type 5
Parent terms: is a autosomal dominant cerebellar ataxia
